Organism: Homo sapiens
Source: Enrichr library Rummagene kinases
Set type: gene sets mined from supplementary tables of open-access papers
Resource: https://rummagene.com/

Genes (45):
AAAS, ALDH8A1, ANP32E, APOD, APOM, BCKDHB, CACNA1D, CBFA2T3, CBL, CBR1, CD2, CDC25A, CDK2, CHRNA1, CLU, CMPK2, CSF3, DUT, EIF4A1, FAH, FANCC, FCN1, FCN2, FOS, FSHB,
GCLM, GSN, HMGCS1, INS, JMJD6, LAMC2, NDUFA7, PAPSS2, PCSK4, PLOD2, PLPP1, PPARG, PRDX1, PRKAB1, PROP1, PSME1, SPP1, TIMP1, TIMP3, UNG

Gene set: PMC7300082-41598 2020 66556 MOESM11 ESM.xlsx-Supplementary Table 10-RIPK2 RIPK2
Study: PMC7300082
